Organism: Homo sapiens
Source: ChIP-Atlas target genes
Method: ChIP-seq peaks within 1 kb of the transcription start site, averaged over public experiments; at most 1,000 genes are listed

Genes ranked by mean peak score (1000):
MAP3K14, EGR1, FAM32A, IRF3, BCL2L12, ZNF408, ARHGAP1, MIDEAS, TADA3, ARPC4-TTLL3, ARPC4, NDUFS5, RPL24, MCL1, HOMER1, NCOA7, SF3B6, FAM228B, FOS, MAP3K7, SIRT6, ANKRD24, LDAH, EGR2, ING4,
DYNLT2, ERMARD, SNRPE, RPL32, ZNF548, MEGF8, SCNM1, LYSMD1, ZNF165, MRPS23, RIMOC1, NR4A1, MTRNR2L2, SND1, PNN, ATG101, TUT7, MTMR4, SURF6, SEC14L1, DDX5, LENG8, SNRPB2, SKIC2, NELFE,
LRRC8A, KYAT1, MTRNR2L8, STOML2, VMP1, PTRH2, CHERP, RAB11B, FHL2, NR1H2, ZNF696, USP32, STYXL1, DDX39B, GOLGA1, NDUFS3, KBTBD4, UBLCP1, MRPL10, LRRC46, TCF7, CSNK1A1, B4GALT1, SREK1, GRPEL2,
EIF2S1, ATP6V1D, LOC100289561, DUSP5, FBXW2, NUP35, LIMA1, NRAS, FANCD2, CAP1, PAIP2, LEMD3, STAU1, DDX27, SECISBP2, TSR3, GNPTG, FAF2, PSMD12, EXOC2, RFC4, SNRPB, CWC25, BATF2, TSSC4,
TRMT112, PRDX5, LUC7L2, FMC1-LUC7L2, FMC1, PTER, MORC3, WFDC3, DNTTIP1, EIF2B2, ODF2, UBE4A, XKR7, RPS6, TFG, GTF2H3, EIF2B1, RBM19, NSA2, GFM2, ZNF184, PARD6B, TTI1, RPRD1B, CCDC174,
PGBD4, EMC7, ZNF251, NFX1, ECH1, SNRPC, ERLIN2, TPD52L2, IPO4, FASTKD4, THOC5, NPAS4, MPZL3, ISY1-RAB43, ISY1, KLHL20, DIABLO, PSMD8, CTU1, TNPO3, SAP30BP, RECQL5, RAB11A, TOMM6, BOD1L1,
MED18, WDR45B, CAAP1, KDM5A, CCDC77, PPIP5K2, GIN1, SPATA33, ALKBH2, COG3, TSSK6, NDUFA13, RGPD2, RGPD1, ACTB, TOR1A, EXOSC4, UFD1, CDC45, KIFC1, TUFM, SH2B1, STK16, GLB1L, COX7A2,
EIF1AD, BANF1, GSPT1, TOMM40, CFAP36, MUL1, COPS8, KATNA1, RSU1, CPEB4, TOMM20, PFKFB3, UBXN6, PALB2, DCTN5, PSMD6, CALR3, C19orf44, U2SURP, SNAP29, PI4KA, GPR137, SPG11, TPRKB, UQCC4,
SLC35A4, APBB3, AP3S2, POM121, PURB, PPIL4, CCNT1, ZNF79, BCL2L1, SEC24A, RPS7, B3GAT3, SLX1B, SLX1A, BOLA2B, BOLA2, RSPH3, PPIG, UMAD1, ELK4, WDR1, EIF3H, ADPRS, RTF2, NSUN5,
TIGD1, EIF4E2, AP1M1, DPP9, MAP3K13, SZT2, MED8, ACYP2, TAF13, RNMT, MIMS1, VMA12, POLDIP2, XPOT, RBSN, PRPF6, BOLA2-SMG1P6, PCGF1, DDOST, KCTD5, SRD5A1, LSM5, TMEM203, NDOR1, NDUFS1,
EEF1B2, EBNA1BP2, CFAP57, TMCO1, BCL10, MDM4, SLC35E1, TAF3, SPTLC1, SERP1, EIF2A, TYW2, RBM28, PDE12, GATAD1, UBA52, AIM2, TTC23L, UBE2V2, BRIX1, KLHDC4, TMEM208, FBXL9P, RPL27A, SRF,
PRKAR1B, ING1, LTO1, SUB1, ZNF687, SAXO1, RRAGA, UBR4, EGR4, KMT5A, MAGOH, RPF2, HARS2, HARS1, ANKRD42, ZC3H10, SCAND1, ARF4, DDX19B, PARS2, DDX19A, ZNF12, GOLGA3, COPS7A, VIRMA,
PPME1, C2CD3, AP4E1, POLRMT, LOC114841035, FKBP2, NUP214, P4HB, RBAK-RBAKDN, RBAK, AURKAIP1, SRSF5, IKZF4, RB1CC1, NME1-NME2, NME1, YIPF5, KCTD16, GTF2H2C_2, STK4, FRA10AC1, PRKAB1, SLX4, OXNAD1, DPH3,
ZBTB45, ZNF221, PIGW, MYO19, SLC25A32, DCAF13, NUDT1, MRM2, GTF2H2C, ZNF787, VPS72, XRCC5, NCBP2AS2, NCBP2, FBXO22, ALG10B, YARS1, S100PBP, ZNF593, YKT6, C1orf232, ARC, TRAF7, ENDOV, RAD50,
REXO5, ERI2, CYREN, RUNDC1, PTGES3L-AARSD1, PTGES3L, COX14, GLYCTK, ZNHIT1, PLOD3, MRPL27, EME1, BLOC1S5, NUP58, SLC60A2, MRPL52, CHUK, CDC37L1, AAR2, MAPK8IP3, RPL37, TAF7, PDAP1, IPPK, BUD31,
MRPL38, ZNF384, HIPK1, DAPK3, MTRF1L, RFWD3, ZDHHC4, ZFYVE16, UBXN2B, DHPS, TTPAL, MON1B, IQSEC3, TMBIM6, POM121C, MLEC, ZSCAN32, ZNF174, ADPRHL1, TINF2, USP19, LYRM2, RGL2, UBL7, ZNF121,
TBC1D17, CDK13, AKT1S1, PHOSPHO2, CFAP210, TTC13, C14orf119, ACIN1, CCAR2, HIGD2B, BBS4, RUSF1, ZNF875, VPS52, RPS18, FBXW9, DHX34, MYL12B, LRWD1, ALKBH4, LTV1, CHAMP1, SLX9, ARPC3, FUBP3,
AADAT, SF3B3, COG4, PPIL3, NIF3L1, MRPS34, EME2, AFTPH, THUMPD3, GPANK1, CSNK2B, KAT7, MVB12A, CD2BP2, STK35, PPP1R11, HPS5, GTF2H1, DDX46, ATG16L1, PEX2, RHOT2, RABGEF1, C2orf42, MOCS3,
DPM1, TM2D3, CCDC9, RAD18, GTF2H2, TMEM230, RPL26L1, ERCC6L2, DMTF1, PGS1, USE1, SHOC2, BBIP1, NUTM1, NOP10, STAM2, SNRPD1, XRN2, COMMD2, PRKCSH, ODAD3, ARHGEF7, ERCC5, CLPTM1L, ZNF721,
PIGG, CORO1C, PDLIM5, SF3B2, RPS19, HEXA, CYB561, EPN1, ATP13A1, TMEM38A, SMIM7, SF3A3, ZNF333, STK11IP, METTL18, FIRRM, NPAT, ATM, TAF12, GTF2A1, ZSCAN25, KAT5, SLC35F5, ZBTB11, FOSB,
MTRNR2L9, HMBS, PRPF3, GABPA, ATP5PF, CLN5, YIPF2, TIMM29, MLF2, UGGT1, ZNF250, WDR36, TSG101, MRPL53, MRPL24, TIMMDC1, PSMG3, ASB6, POGZ, ITGB5, CCP110, NCSTN, COPA, C10orf88, MEF2A,
ATXN2, TRMT44, ACOX3, MKRN3, SF3B5, VTA1, SEC13, NMBR, EDC3, POMP, PAFAH1B2, EXOC5, AP5M1, UNC50, COA5, COPB2, KRR1, SEC24C, COPS9, ULK4, MINDY3, E2F4, PHAX, SSBP1, MED15,
NGRN, MANBAL, ANKRD31, CHCHD5, RIPK1, USPL1, HMGB1, RSL24D1, TTC1, TRNT1, XRCC4, TMEM167A, RPL19, CDKL3, PYROXD1, ELP5, CTDNEP1, POLI, ZNF226, SRFBP1, NSUN6, DNAJC24, DCDC1, ARL5B, UBE2F,
STMN3, FRRS1, CDK11A, NAA35, RPL29, TATDN1, NDUFB9, FAM149B1, ECD, DPP8, NAGK, ZNF668, ZNF646, TEFM, ZNF888, TAF1C, SLC75A1, ZNF594, RPL38, TSC2, NTHL1, DMAP1, WDR24, ZNF497, SNIP1,
DDX42, CCDC47, CCNDBP1, TUT1, ARK2N, WASL, KLHL18, KIF9, IDH3B, RNH1, PRCP, ZSCAN5A, RER1, MORN1, INTS4, PCM1, LRRC47, TANK, MED11, MAPK7, B9D1, NUF2, CLPTM1, ADAM17, RMND1,
DCPH1, GNAI3, MAK16, CCT2, RPS3A, PTGS2, RAD23A, POLR2M, TVP23B, RTEL1, SMIM26, C12orf57, NUP54, XAB2, SLC39A9, NOC3L, ERH, NIP7, COG8, NUP160, MYL12A, THAP7, SLC39A13, ZNF84, SNAP47,
JMJD4, INAFM2, SRP54, DDIAS, PDRG1, MBD1, PPAN-P2RY11, PPAN, ANKRD17, OPA1, ZMPSTE24, TXNL4B, DHX38, GTF2IRD2B, TIMM10B, ARFIP2, ZNF397, WDR74, UBOX5, FASTKD5, SPTY2D1, NDUFAF1, PDCD6, ESCO1, H4C3,
KIF23, SOWAHC, SEPTIN10, DNMT1, CPT2, MEIS1, OSGEPL1, MRPS21, UGGT2, GCFC2, APMAP, ALDOA, ZSCAN9, OSGIN2, INTS1, GLI4, SLIRP, ALKBH1, COX8A, TMEM175, GAK, CGGBP1, RPL27, MCAT, METTL3,
TIMM23, HIRIP3, TIGD4, ARFIP1, SLC30A6, ATR, PGAM5, ZNF230, PYM1, FIBP, ALG10, SMARCC2, HNRNPD, NUDCD3, AQR, SYNJ2, TIMCC, SEC11A, C19orf25, PARN, HTR5A, ZNF623, SF3B1, JOSD2, ELAC2,
ASXL2, NKIRAS2, NTMT1, MRPS18C, HELQ, ANAPC11, ALYREF, KHDC4, KANSL3, RPL6, RWDD2B, PMPCA, ENTR1, RIOK1, CAGE1, ZKSCAN1, C6orf89, ZNF780A, PHF23, NCAPG, HIF1AN, WDR35, NOL7, PARG, FOSL1,
ZNF7, FBXO38, TBP, PSMB1, WWTR1, TXNDC17, SLC35H1, RFC2, KIAA0753, MCM7, AP4M1, DNAJC7, SBNO2, ITGB1BP1, CPSF3, MEA1, KLHDC3, MAD2L1BP, C11orf24, PTTG1IP, PDCD7, TP53RK, FCF1, AREL1, RPS20,
ZCWPW2, CLK3, AZI2, STK36, RNF25, RIOK3, VPS25, GON4L, MRPS33, TRMT6, MCM8, ACTR2, PAF1, WASHC4, PSMB4, PODNL1, DCAF15, RPS3, ZGPAT, TPR, ODR4, ARFRP1, OGG1, WDR48, TOGARAM1,
SCN11A, KLHL28, SSR3, GOSR2, PHB2, OGFOD2, C9orf40, NECAP2, SEC16A, C9orf163, LTN1, OVCA2, TASP1, PDCD11, ATP5MK, PIGBOS1, PIGB, RPL26, MRPL3, SETDB1, PIH1D1, HAT1, COPG1, ALG14, ATG7,
ZCCHC9, SDHAF2, CPSF7, ETF1, EIF4A1, ZKSCAN8, COX6A1, SCAND3, TRIM37, YBEY, MCM3AP, COX10, FBXO31, ZBED11, TRMT2A, RANBP1, PRRG2, NOSIP, ZNF277, NGDN, DOCK4, ZBTB9, APTX, C18orf21, UBL5,
YJU2B, VPS37B, UBFD1, POLDIP3, EARS2, BUD13, MICOS10-NBL1, MICOS10, RBM22, KATNIP, GTF3C1, ZNF26, SRA1, SHC1, CKS1B, CCT5, ATPSCKMT, MFN1, COQ3, ZNF335, C19orf53, PRR14, IFT70B, RBM8A, PSRC1,
LONP2, ABCC11, DBR1, BZW1, ARPC2, SZRD1, GARS1, NSUN3, MRPS31, DHFR2, DDX50, UTP23, DR1, SRBD1, MRPL20, PHF5A, ACO2, GPAA1, TMEM198, SLC33A1, KNOP1, CHPF, ZNF337, CCNL1, INTS12,
GSTCD, STX16, TFB2M, CNST, UTP3, AIP, ZNF414, SMIM14, ADPGK, POLR3D, MTMR14, TAF1B, SFSWAP, WDR55, SMARCD2, SSU72, RAPGEF6, NOL11, SRP19, CZIB, ZNF585B, ZNF701, ARID4A, PSMC5, FTSJ3,
CBLL1, CALU, BRF2, OARD1, NFYA, PRPF18, LYRM1, DCUN1D3, TPT1, WDR25, WARS1, CIB2, PANK3, SMG5, SYF2, MTIF2, TRIP4, RPS21, SETD6, TBL3, RPL30, EDC4, LLPH, SYVN1, BMS1,
PAK1IP1, C6orf52, TEX22, FAM174A, ZNF653, PPP1R15B, DCUN1D5, STMP1, WHR1, MED17, DXO, DZIP3, COG7, CIP2A, ZFPL1, STAT1, CDCA5, SASS6, SNX16, GDI2, SNRNP200, PSMF1, CLTC, BCDIN3D, PSMD9,
PIGO, HPD, SCYL3, RRN3, IMMT, SMTN, POLR2J3, BLOC1S1, ALKBH5, SCO1, ADPRM, SIKE1, TIGD6, NME7, HMGXB3, BLZF1, TPK1, ERCC1, IQCH, PEX39, AAGAB, IFT22, DCAF10, BTBD1, WDR73

Factor: ELK1 (ETS transcription factor ELK1)
